Microvillar PAS-positive secretory granules
Homo sapiens, Human Phenotype Ontology gene annotations

The presenceaccumulationof periodic acid-Schiff (PAS) granules in the subapical region of small intenstinal microvilli, appearing as different kinds of vesicular/tubular structures.

Identifier: HP:0033996
Parent terms: is a Abnormal small intestinal villus morphology

Genes with this phenotype in their diseases (1):
- STX3 (syntaxin 3): diarrhea 12, with microvillus atrophy (OMIM:619445, 1/1)
